breast
Homo sapiens, Harmonizome dataset Phosphosite Textmining Biological Term Annotations

The fore or ventral part of the body between the neck and the abdomen. (BRENDA Tissue and Enzyme Source Ontology, BTO_0000149)

Set type: biological term
Association: protein-biological term associations by occurrence of biological term in abstracts of publications describing phosphosite on protein
Measurement: association by text-mining

Genes (303):
MRTFA, CARM1, RAD17, RPTOR, EIF4EBP1, FOXO1, MCM7, H3C1, EZR, LIMK2, CHEK1, SDC4, MCL1, CREBBP, SSH1, HMGN1, TICRR, MCM2, BCL2L1, BCL2L11, TOPBP1, AURKA, H3-3A, PHLDA1, PPP1R1B,
ENAH, ARHGAP5, ETS2, IKBKB, ACACA, CDC25C, MAPK1, PRKAA1, HORMAD2, LAMTOR5, FOXM1, TP53, GSK3B, HSPB1, ERBB2, FOSL1, DOK2, STRAP, CCNE1, CTNND1, TGFBR1, PTK2B, TSC2, GATA4, LASP1,
YAP1, RUNX2, GPSM2, BIK, CTTN, CAMK2A, ARAP1, NME1, USP4, NCOA2, YBX1, MAPK7, IRS1, AHR, MAPK8, MAP3K5, TACC3, PRL, SH3GL1, BRIP1, RPS6KB1, PPP1CA, MAPK9, STAT1, HSPA1A,
BCL2, IQGAP1, FOXO4, LIMK1, PPP2CA, SMC1A, SMAD2, TBL1XR1, BCL10, PRKD1, WNK4, TGM2, PTPRA, RUNX3, HSP90AA1, BRCA1, GRB2, PTTG1IP, ITGB4, CHUK, ATRIP, ABL2, ABL1, ANXA2, PCBP1,
FER, TSC1, LCK, RB1, MYL9, PDPK1, PELP1, CDKN1C, NBN, DDX5, PARVA, BAD, MAP3K11, CUL5, EIF3H, PGRMC1, CASP8, CDC27, EGFR, NCOA3, ELK1, ERBB3, FHIT, GAB1, PNPT1,
TNK2, ATM, LPXN, SERPINA1, CAV1, STAP2, RPS6KA1, VIM, FLNA, STAT5B, PALLD, BIRC5, KHDRBS1, EEF1A1, UBE2I, TNS3, SMPD1, HORMAD1, UIMC1, PRKCA, PTK2, SERPINB5, RAF1, STARD10, PTPN11,
PRLR, MTOR, STMN1, H2AX, STAT3, TUBA1C, KCNA1, TP73, MYH9, PA2G4, LYN, ELF3, JAK1, CREB1, POLR2A, LCP1, FBXO31, PREX1, CETN2, PPP2R5C, MAPK3, CEACAM1, TRIP10, PTEN, PEAK1,
AKT2, MAPK14, KSR1, CASP7, NFATC2, MMP14, ARID4A, CSF1R, GAB2, PRKCD, PLD2, MKNK1, RPA2, WWOX, CYLD, PTK6, CTNNB1, CAD, PTTG1, SP1, SRC, PXN, ATR, ROCK2, CDK2,
SHC1, SFN, PDGFRB, USP8, LATS1, DYNLL1, RICTOR, CCDC88A, STK4, CDK1, RPS6, SPHK2, NR5A2, PGR, LPAR1, SNAI1, RACK1, JAK2, CFL1, STK3, CDK10, MAP2K1, STAT5A, SMAD3, COPS6,
MAPKAPK2, PLCG1, TFRC, CXCR4, NPM1, EIF4E, WBP2, DES, FOS, PRKCB, PKM, JUN, PCNA, MYL12B, CYP19A1, AKT1, NOS3, ESR1, RELA, HSP90AB1, LGALS3, WASL, MAP2K4, KAT7, WWTR1,
PPP1R14B, GATA1, DDR1, PRKDC, TBX2, KRT8, MUC1, CDKN1A, UGT2B7, CHKA, KLF5, PPARG, FYN, CSNK1E, PAK1, TGFBR2, PRKACA, CCAR1, TBL1X, CDKN1B, PIK3R1, IGF1R, BCAR1, BARD1, ITGB3BP,
ATF2, NFKBIA, TBCB, PIN1, AKT1S1, MDM2, ESR2, MET, WNK1, BRCA2, CEBPB, MDM4, VCP, GATA3, TWIST1, ATF4, PPP1R12A, ESRRA, PRKCZ, MYC, GSK3A, RNF11, GSTP1, CCND1, GTF2I,
RBBP8, FOXO3, CHEK2
